CSF1R
Homo sapiens, Harmonizome dataset PhosphoSitePlus Substrates of Kinases

colony stimulating factor 1 receptor. The protein encoded by this gene is the receptor for colony stimulating factor 1, a cytokine which controls the production, differentiation, and function of macrophages. This receptor mediates most if not all of the biological effects of this cytokine. Ligand binding activates the receptor kinase through a process of oligomerization and transphosphorylation. The encoded protein is a tyrosine kinase transmembrane receptor and member of the CSF1/PDGF receptor family of tyrosine-protein kinases. Mutations in this gene have been associated with a predisposition to myeloid malignancy. The first intron of this gene contains a transcriptionally inactive ribosomal protein L7 processed pseudogene oriented in the opposite direction. Alternative splicing results in multiple transcript variants. [provided by RefSeq, Dec 2013] (NCBI Entrez Gene Database, 1436)

Link: http://www.ncbi.nlm.nih.gov/gene/1436
Set type: kinase
Association: substrate-kinase associations from low-throughput or high-throughput phosphoproteomics data
Measurement: association by data aggregation

Genes (1):
CSF1R
